heterotrimeric G-protein complex assembly (GO:1902605)
Homo sapiens, miEAA, GO Annotations indirect mature

microRNAs (24):
hsa-miR-1295b-5p, hsa-miR-1305, hsa-miR-1324, hsa-miR-1470, hsa-miR-151a-3p, hsa-miR-1912-3p, hsa-miR-2276-5p, hsa-miR-345-5p, hsa-miR-423-3p, hsa-miR-4463, hsa-miR-4469, hsa-miR-4499, hsa-miR-4509, hsa-miR-4522, hsa-miR-4524b-3p, hsa-miR-4667-3p, hsa-miR-4744, hsa-miR-5001-3p, hsa-miR-5002-3p, hsa-miR-520f-5p, hsa-miR-642a-5p, hsa-miR-6761-5p, hsa-miR-6892-3p, hsa-miR-7702
